response to imidacloprid
Dictyostelium discoideum, Gene Ontology annotations

Any process that results in a change in state or activity of a cell or an organism (in terms of movement, secretion, enzyme production, gene expression, etc.) as a result of an imidacloprid stimulus.

Identifier: GO:1902351
Parent terms: is a response to nitrogen compound
Aspect: biological process
Evidence codes: IEP expression pattern

Genes annotated directly (12):
- rac1B (Rho GTPase): acts upstream of or within, IEP PMID:36716868
- racF2 (Rho GTPase): acts upstream of or within, IEP PMID:36716868
- syn1B (t-SNARE family protein): acts upstream of or within, IEP PMID:36716868
- CYP51 (cytochrome P450 family protein): acts upstream of or within, IEP PMID:36716868
- rac1C (Rho GTPase): acts upstream of or within, IEP PMID:36716868
- limF (LIM-type zinc finger-containing protein): acts upstream of or within, IEP PMID:36716868
- nramp1 (natural resistance-associated macrophage protein): acts upstream of or within, IEP PMID:36716868
- racF1 (Rho GTPase): acts upstream of or within, IEP PMID:36716868
- CYP519E1 (cytochrome P450 family protein): acts upstream of or within, IEP PMID:36716868
- srsA (starvation responsive small protein): acts upstream of or within, IEP PMID:36716868
- acaA (adenylate cyclase): acts upstream of or within, IEP PMID:36716868
- warA (homeodomain containing protein): acts upstream of or within, IEP PMID:36716868
